Organism: Homo sapiens
Source: GTRD 20.06 (part 2 of 2)
Method: at least one ChIP-seq meta-cluster of the factor in the promoter, -1000 to +100 bp from the transcription start site

Bound genes, continued:
HS2ST1, HS3ST3A1, HSD17B12, HSD17B4, HSD52, HSDL2, HSP90AA1, HSP90AB1, HSP90B1, HSPA1B, HSPA4, HSPA5, HSPA5-DT, HSPA6, HSPA8, HSPA9, HSPB1, HSPBAP1, HSPD1, HSPE1, HSPE1-MOB4, HTATIP2, HTD2, HTR2A, HTR5A,
HTT, HUS1, HUWE1, HVCN1, HYAL3, HYCC1, HYI, HYI-AS1, HYKK, HYLS1, HYOU1, IARS1, IBTK, ICAM4-AS1, ICAM5, ICE1, ICE2, IDH3B, IDI1, IER2, IER3, IER5, IFI16, IFI27, IFI6,
IFT27, IFT38, IFT46, IFT70A, IFT74, IFT80, IFTAP, IGF2BP2, IGF2BP2-AS1, IGF2BP3, IGFALS, IGFBP3, IGFBP7, IGFBP7-AS1, IGFLR1, IGHV3-42, IGKV3OR22-2, IGSF5, IKBIP, IKBKB, IKBKB-DT, IKBKE, IKZF3, IL10, IL16,
IL1RAP, IL23A, IL3, IL34, IL4I1, IL6R, ILF3, ILF3-DT, ILK, ILKAP, IMMP2L, IMMT, IMP3, IMPA1, INCENP, ING3, INHBA, INHBE, INIP, INO80B, INO80B-WBP1, INPP5B, INPP5F, INSIG1, INTS1,
INTS10, INTS13, INTS14, INTS2, INTS4, INTS5, INTS6, INTS6-AS1, INTS7, INTS8, INTS9, INVS, IP6K1, IPO11, IPO4, IPO7, IPO8, IPPK, IQCB1, IQCE, IQCN, IQUB, IRAK4, IREB2, IRF2,
IRF2BP2, IRF9, IRS2, ISG20L2, ISY1, ISY1-RAB43, ISYNA1, ITCH, ITGA1, ITGA6, ITGA9, ITGA9-AS1, ITGAE, ITGB1, ITGB1BP1, ITGB5, ITGB6, ITGB8, ITGB8-AS1, ITLN2, ITPR1, ITPRID1, ITPRIPL2, ITSN1, IVNS1ABP,
JADE1, JAG1, JAK2, JAKMIP2, JAZF1, JCAD, JMJD1C, JMJD4, JOSD2, JPT1, JPT2, JPX, JTB, JTB-DT, JUN, KALRN, KANK1, KANSL1, KANSL1L, KAT5, KAT6B, KATNBL1, KATNIP, KBTBD2, KBTBD3,
KBTBD6, KBTBD6-DT, KBTBD7, KCNAB1-AS2, KCNC2, KCNE4, KCNF1, KCNH4, KCNIP4-IT1, KCNJ13, KCNJ15, KCNJ2, KCNK1, KCNK5, KCNN4, KCNQ2, KCNQ3, KCTD1, KCTD11, KCTD2, KCTD20, KCTD21-AS1, KCTD7, KDELR1, KDM2B,
KDM3A, KDM3B, KDM4A, KDM4C, KDM5A, KDM5B, KDM8, KHDC4, KHDRBS1, KHDRBS3, KIAA0513, KIAA0586, KIAA0753, KIAA0930, KIAA1217, KIAA1549, KIAA1671, KIAA1755, KIDINS220, KIF11, KIF26B-AS1, KIF27, KIF6, KIFAP3, KIRREL3,
KLB, KLC1, KLC2, KLF13, KLF14, KLF7, KLHDC10, KLHL12, KLHL20, KLHL25P1, KLHL3, KMT2C, KMT5A, KMT5C, KNSTRN, KNTC1, KPNA4, KPNA7, KPNB1, KRABD4, KRABD5, KRAS, KRI1, KRR1, KRT15,
KRT18, KRT18P55, KRT18P59, KRT42P, KRT8, KRT80, KRT8P25, KRTAP2-5P, KRTAP21-3, KRTAP4-5, KSR1, KXD1, KYAT3, L3MBTL1, L3MBTL2, LACTB2, LACTB2-AS1, LAMB2, LAMB3, LAMB4, LAMP1, LAMP2, LAMTOR1, LANCL1, LAP3,
LAPTM4B, LARP1, LARP4, LARP7P1, LARS1, LASP1, LASP1NB, LCA5L, LCDR, LCORL, LDAF1, LDHA, LDHB, LDLRAD4, LEKR1, LEMD2, LETM2, LETMD1, LFNG, LGI2, LHX2-AS1, LHX3, LHX6, LIFR, LIFR-AS1,
LIG3, LIMA1, LIMCH1, LIMS1, LINC-PINT, LINC00028, LINC00237, LINC00240, LINC00339, LINC00343, LINC00424, LINC00471, LINC00473, LINC00504, LINC00652, LINC00668, LINC00687, LINC00846, LINC00853, LINC00871, LINC00877, LINC00886, LINC00898, LINC00910, LINC00954,
LINC00972, LINC00973, LINC01011, LINC01082, LINC01089, LINC01098, LINC01270, LINC01387, LINC01399, LINC01429, LINC01435, LINC01480, LINC01497, LINC01501, LINC01503, LINC01518, LINC01531, LINC01551, LINC01587, LINC01600, LINC01605, LINC01619, LINC01629, LINC01643, LINC01711,
LINC01739, LINC01756, LINC01778, LINC01888, LINC01944, LINC01972, LINC01987, LINC01992, LINC02015, LINC02018, LINC02055, LINC02071, LINC02098, LINC02104, LINC02139, LINC02168, LINC02199, LINC02226, LINC02280, LINC02282, LINC02316, LINC02328, LINC02345, LINC02349, LINC02366,
LINC02377, LINC02388, LINC02412, LINC02429, LINC02434, LINC02458, LINC02475, LINC02482, LINC02525, LINC02530, LINC02532, LINC02560, LINC02563, LINC02610, LINC02620, LINC02709, LINC02742, LINC02777, LINC02815, LINC02824, LINC02864, LINC02875, LINC02900, LINC02980, LINC03007,
LINC03013, LINC03014, LINC03022, LINC03041, LINC03052, LINC03143, LINC03235, LIPE, LIPG, LIX1L-AS1, LLPH, LLPH-DT, LMAN2L, LMBR1, LMBR1L, LMNA, LMO4, LMO7, LNC-LBCS, LNCBRM, LNCOC1, LNP1, LNPK, LOC100128079, LOC100130268,
LOC100130612, LOC100131496, LOC100288416, LOC100419318, LOC100420320, LOC100420385, LOC100420930, LOC100421074, LOC100421160, LOC100507336, LOC100652758, LOC100996437, LOC100996660, LOC101926907, LOC101926964, LOC101927557, LOC101927608, LOC101927609, LOC101927769, LOC101927845, LOC101928087, LOC101928230, LOC101928446, LOC101929408, LOC101929488,
LOC102723324, LOC102723413, LOC102723834, LOC102724434, LOC105369187, LOC105369728, LOC105370103, LOC105370532, LOC105370791, LOC105372253, LOC105372295, LOC105372430, LOC105376805, LOC105377543, LOC105377672, LOC105379109, LOC105379230, LOC105379311, LOC107984010, LOC107984643, LOC107984948, LOC107986277, LOC107986768, LOC107986951, LOC122526780,
LOC124900212, LOC124900217, LOC124900221, LOC124900256, LOC124900275, LOC124900296, LOC124900316, LOC124900414, LOC124900429, LOC124900430, LOC124901355, LOC124901525, LOC124902078, LOC124902079, LOC124902108, LOC124902537, LOC124902769, LOC124902860, LOC124903031, LOC124903667, LOC124904154, LOC124904890, LOC124905013, LOC124905134, LOC124906209,
LOC124908064, LOC127814295, LOC158434, LOC338694, LOC613206, LOC646665, LOC730668, LONP1, LONRF2, LOXL2-AS1, LOXL3, LOXL4, LPAR1, LPIN1, LPIN2, LPIN3, LPXN, LRFN3, LRIF1, LRIG2, LRIG3, LRP12, LRP5L, LRP6, LRPPRC,
LRRC10B, LRRC17, LRRC28, LRRC46, LRRC58, LRRC75B, LRSAM1, LSAMP, LSM10, LSM8, LSMEM1, LTBP1, LTBP4, LTBR, LUC7L2, LUC7L3, LUCAT1, LURAP1L-AS1, LY6E, LY6G5B, LY6K, LY6S-AS1, LYLDT1, LYNX1, LYPD4,
LYPD5, LYPLA2, LYRM1, LYSET, LYSMD1, LYST, LYZL1, LZTFL1, LZTR1, LZTS2, MAB21L3, MACC1-AS1, MACC1-OT1, MACF1, MAD1L1, MAD2L1BP, MADD, MAF, MAF1, MAFK, MAG, MAGED1, MAGI2-AS3, MAGOH, MAGOH-DT,
MAGOHB, MALAT1, MALSU1, MAML2, MAMSTR, MAN1A2, MAN2B1, MAN2C1, MANBAL, MANF, MANSC1, MAP1LC3B2, MAP3K11, MAP3K13, MAP3K7, MAP3K7CL, MAP4K4, MAP7D1, MAPDA, MAPK1, MAPK14, MAPK1IP1L, MAPK6, MAPK7, MAPK8IP3,
MAPKAP1, MAPKAPK5, MAPKAPK5-AS1, MAPRE2, MARK2P11, MARK4, MAST2, MAT2A, MAT2B, MAX, MB, MBD2, MBD5, MBIP, MBNL1, MBNL2, MBOAT7, MC1R, MCC, MCCC1, MCCD1, MCF2L2P1, MCFD2, MCL1, MCM4,
MCM8, MCMBP, MCMDC2, MCOLN1, MCPH1, MCRS1, MCTS1, MDC1, MDH2, MDM2, MDP1, MECOM, MED1, MED14, MED15P9, MED17, MED18, MED21, MED24, MED28, MED28-DT, MED29, MED31, MED4, MED8,
MEF2C, MEGF11, MEGF8, MEIS1, MEOX2, MEPCE, MERTK, MESD, MEST, MET, METAP1, Metazoa_SRP, METRN, METRNL, METTL1, METTL14, METTL14-DT, METTL15, METTL16, METTL18, METTL25, METTL25B, METTL27, METTL2B, METTL3,
METTL9, MEX3D, MFF, MFF-DT, MFN1, MFN2, MFSD1, MFSD11, MFSD12, MGA, MGAT4EP, MGP, MGRN1, MGST2, MGST3, MIA, MIA3, MIATNB, MICA, MICAL2, MICAL3, MICALL1, MICALL2, MICU2, MID1IP1,
MIDN, MIEF1, MIF4GD, MIF4GD-DT, MIGA1, MINCR, MIR100HG, MIR1193, MIR1224, MIR1245B, MIR1269A, MIR1269B, MIR1288, MIR142HG, MIR15B, MIR16-2, MIR181A2HG, MIR190A, MIR199A2, MIR2052, MIR2113HG, MIR23A, MIR27A, MIR298, MIR3074,
MIR30D, MIR3142HG, MIR3143, MIR3167, MIR3199-2, MIR3622B, MIR3681HG, MIR3913-1, MIR3928, MIR425, MIR4257, MIR4273, MIR4425, MIR4458HG, MIR4470, MIR4488, MIR4490, MIR4638, MIR4674, MIR4677, MIR4681, MIR4714, MIR4727, MIR4733, MIR4780,
MIR499A, MIR5087, MIR518E, MIR548AW, MIR548H3, MIR551A, MIR5684, MIR599, MIR6078, MIR6131, MIR645, MIR670, MIR6728, MIR6790, MIR6821, MIR6833, MIR6853, MIR7-3, MIR7-3HG, MIR7111, MIR7159, MIR7849, MIR875, MIR9-1, MIR9-1HG,
MIR933, MITD1, MKKS, MKLN1, MKRN1, MKRN3, MKS1, MLH1, MLX, MLYCD, MMP16, MMP20, MMS22L, MMUT, MNT, MOGS, MOK, MORC2, MORF4L2, MORN5, MOSPD1, MOSPD3, MOXD2P, MPDZ, MPHOSPH6,
MPI, MPV17, MPZ, MR1, MRFAP1, MRFAP1L1, MRFAP1L2, MRGPRG-AS1, MRM2, MROH6, MROH8, MRPL1, MRPL10, MRPL13, MRPL15, MRPL16, MRPL20, MRPL3, MRPL30, MRPL33, MRPL35, MRPL38, MRPL39, MRPL44, MRPL47,
MRPL48, MRPL51, MRPL52, MRPL54, MRPL58, MRPL9, MRPS12, MRPS14, MRPS15, MRPS17, MRPS18B, MRPS18C, MRPS2, MRPS23, MRPS24, MRPS31, MRPS31P5, MRPS33, MRPS5, MRPS9, MRRF, MRTFA, MS4A19P, MS4A6E, MSC,
MSL2, MSL3P1, MSMB, MST1, MT-CYB, MT-RNR1, MT-TF, MT-TP, MT1X, MTA2, MTAP, MTATP6P27, MTBP, MTCO1P47, MTCO3P12, MTERF1, MTERF2, MTFR1, MTHFD2L, MTHFSD, MTIF2, MTMR11, MTMR4, MTMR9, MTND1P15,
MTND1P9, MTND2P26, MTND4LP5, MTND4P35, MTND5P11, MTPN, MTSS1, MUC12, MUS81, MVB12A, MVK, MX1, MXRA7, MYCN, MYD88, MYH14, MYL10, MYL12A, MYL6, MYL6B-AS1, MYLK, MYLK3, MYO15B, MYO16, MYO19,
MYO1B, MYO7A, MYO9A, MYOM2, MYPN, MYRF-AS1, MYRFL, MZF1, MZT1, MZT2A, N4BP2L1, NAA35, NAA38, NAA50P2, NAA60, NAA80, NABP2, NACAD, NACAP8, NADSYN1, NAF1, NAIF1, NAMPT, NAMPT-AS1, NANP,
NAPEPLD, NAPRT, NARS1, NAT10, NAV2, NAXE, NBAS, NBEA, NBN, NBPF1, NBPF11, NBPF3, NBR2, NCALD, NCAPD2, NCAPG2, NCBP2, NCBP2AS2, NCEH1, NCK1-DT, NCOA2, NCOA5, NCOR2, NCSTN, NDRG1,
NDST1, NDUFA11, NDUFA12, NDUFA5, NDUFA9, NDUFAF3, NDUFAF5, NDUFAF7, NDUFB1, NDUFB2, NDUFB2-AS1, NDUFB4, NDUFB5, NDUFB6, NDUFB7, NDUFB8, NDUFB9, NDUFS2, NDUFV1, NECAB1, NECAB3, NECAP1, NEDD4, NEDD4L, NEGR1,
NEIL2, NEK2-DT, NEK3, NEK6, NELFCD, NELL2, NEMF, NEU1, NEURL2, NEURL4, NF1, NFATC2, NFATC4, NFE2L1, NFE2L1-DT, NFE2L2, NFE2L3, NFIA, NFIB-AS1, NFIC, NFIX, NFKBID, NFKBIL1, NFYB, NFYC,
NGDN, NHP2, NINJ1, NINJ2, NIPSNAP2, NKAIN1, NKAIN4, NKIRAS1, NKTR, NKX3-2, NLE1, NLGN4X, NLN, NLRC5, NMD3, NME1, NME1-NME2, NMRAL1, NMT1, NNAT, NNMT, NOA1, NOAZFP, NOB1, NOC4L,
NOL11, NOL6, NOL7, NOL8, NOM1, NOP10, NOP14, NOP53, NOP9, NORAD, NOS1, NOS1AP, NOTCH1, NOTCH4, NOVA1, NOX5, NPAS1, NPAS3, NPAT, NPC2, NPL, NPM1P30, NPM2, NPPA-AS1, NPRL3,
NPSR1-AS1, NQO1, NQO1-DT, NQO2, NR0B1, NR1D1, NR1H2, NR1H3, NR2C1, NR6A1, NRARP, NRAV, NRBF2, NREP-AS1, NRL, NRM, NRP1, NRSN1, NRXN1, NSD2, NSMCE1, NSMCE1-DT, NSMCE2, NSUN5, NSUN6,
NT5C3A, NTAQ1, NTM-AS3, NTMT1, NTMT2, NUAK2, NUB1, NUCB1, NUCKS1, NUDCD1, NUDCD3, NUDT1, NUDT15, NUDT16, NUDT16-DT, NUDT9, NUF2, NUP133, NUP153, NUP210, NUP214, NUP42, NUP54, NUP93, NUP93-DT,
NUTM1, NWD1, NXN, NXT2, OARD1, OAZ3, OBI1-AS1, ODAD1, ODAD4, ODF2, ODF2L, ODF4, ODR4, OGFR, OLA1, OLFML3, OLIG2, OLMALINC, OPA1, OPLAH, OPN4, OR5S1P, OR9G4, ORC4, ORC5,
ORMDL1, OS9, OSBP, OSBPL10, OSBPL1A, OSBPL3, OSBPL5, OSBPL8, OTUD3, OTUD6B, OTUD6B-AS1, OXR1, P2RX6, P4HA2, P4HTM, PABPC1, PACC1, PACRG-AS3, PACSIN2, PAF1, PAGE2B, PAGE5, PAIP2, PAIP2B, PAK4,
PALB2, PALMD, PALS2, PAN2, PAN3, PANK2, PANK3, PAPSS1, PARP10, PARP11, PARP2, PARP8, PARS2, PARVB, PARVG, PATL2, PAXBP1, PBK, PBX1, PBX2, PBX3, PC, PCAT7, PCBP2, PCCA,
PCCB, PCDH7, PCDHB15, PCDHB16, PCDHGA5, PCDHGC3, PCGF3, PCID2, PCLAF, PCMTD1, PCNX2, PCNX3, PCSK2, PCSK6, PCYOX1, PCYT1B, PDAP1, PDCD10, PDCD6IP, PDE1C, PDE4B, PDE4C, PDE4D, PDE7A, PDF,
PDGFRB, PDHA1, PDIA5, PDLIM1, PDLIM2, PDLIM4, PDLIM5, PDP1, PDRG1, PDS5A, PDS5B, PDSS2, PDXP, PDZD2, PDZD7, PDZD9, PECAM1, PEF1, PELI1, PELO, PELO-AS1, PELP1, PELP1-DT, PEMT, PER1,
PES1, PEX1, PEX16, PEX19, PEX2, PEX39, PFDN1P2, PFDN5, PFDN6, PFKM, PFKP, PGAP4, PGAP6, PGBD2, PGBD4, PGC, PGLS, PGLS-DT, PGLYRP1, PGM2, PGRMC2, PHAF1, PHB1, PHC3, PHETA2,
PHF14, PHF20, PHF20L1, PHF23, PHKG1, PHLDB1, PHLDB3, PHYHD1, PHYHIP, PI16, PI4KA, PIBF1, PICALM, PIERCE1, PIGB, PIGBOS1, PIGC, PIGL, PIGM, PIGR, PIGS, PIGW, PIH1D1, PIK3C2A, PIK3C3,
PIK3IP1, PIK3R1, PIK3R2, PIK3R4, PILRA, PINX1, PIP4K2C, PIP4P1, PISD, PITPNB, PITPNM1, PITRM1, PITX1-AS1, PIWIL4, PIWIL4-AS1, PKD1L2, PKD2L2, PKIG, PKP4, PKP4-AS1, PLA2G15, PLA2G4C, PLA2G6, PLA2G7, PLAGL2,
PLAU, PLAUR, PLCG1, PLCH1, PLD1, PLD3, PLEKHA3, PLEKHA5, PLEKHA7, PLEKHB2, PLEKHG2, PLEKHG3, PLEKHG5, PLEKHH2, PLEKHJ1, PLIN5, PLOD2, PLPBP, PLPP2, PLPP7, PLRG1, PLTP, PLXDC1, PLXNA4, PLXNB2,
PMM1, PMP22, PMPCA, PMPCB, PMS1, PMS2CL, PMS2P4, PNISR, PNMA8B, PNN, PNO1, PNPLA6, PNPLA8, PNPO, POC1A, POC1B-GALNT4, POC5, POFUT1, POGK, POGLUT3, POGZ, POLD2, POLD4, POLDIP3, POLE4,
POLK, POLN, POLQ, POLR1E, POLR1F, POLR1HASP, POLR2B, POLR2F, POLR2H, POLR2I, POLR2K, POLR2M, POLR3A, POLR3C, POLR3H, POLR3K, POLRMT, POM121, POMK, POP1, POP4, POP5, POP7, POR, POT1,
POTEF, POU2F1, POU6F2, PPA1, PPARA, PPCDC, PPCS, PPDPF, PPEF1, PPFIA3, PPFIA4, PPFIBP1, PPFIBP2, PPIAP68, PPIAP81, PPIG, PPIH, PPIP5K2, PPM1L, PPME1, PPP1CC, PPP1R10, PPP1R11, PPP1R12A, PPP1R12B,
PPP1R12C, PPP1R15B, PPP1R1A, PPP1R37, PPP1R3D, PPP1R9A, PPP2CB, PPP2R1B, PPP2R2A, PPP2R2B, PPP2R5B, PPP2R5C, PPP2R5E, PPP3CB, PPP3CB-AS1, PPP4R3B, PPP4R3B-DT, PPP5D1P, PPP6C, PPP6R1, PPP6R2, PPP6R3, PRADC1, PRAF2, PRCP,
PRDM10, PRDM2, PRDM4, PRDM9, PRDX1, PRECSIT, PRH1, PRH1-PRR4, PRICKLE2-AS3, PRKAG2, PRKCE, PRKCH, PRKCZ, PRKD2, PRKRIP1, PRMT6, PRND, PRNP, PROCR, PROKR2, PROM1, PRORP, PROSER1, PROX1, PROX1-AS1,
PRP4K, PRPF3, PRPF31, PRPF38B, PRPF40B, PRR11, PRR13, PRR14, PRR14L, PRR4, PRR7, PRRC2A, PRRC2C, PRRT1, PRSS33, PRSS38, PRUNE2, PSAT1, PSCA, PSD, PSD3, PSKH2, PSMA1, PSMA3, PSMA3-AS1,
PSMB7, PSMB9, PSMC1, PSMC2, PSMD3, PSMD5, PSMD9, PSMG4, PSPH, PSRC1, PSTK, PSTPIP2, PTCD1, PTDSS2, PTGES3L, PTGES3L-AARSD1, PTGFR, PTGS1, PTH2R, PTK2, PTK2B, PTK6, PTK7, PTN, PTP4A1,
PTP4A3, PTPA, PTPN1, PTPN11, PTPN9, PTPRA, PTPRF, PTPRG, PTPRS, PTS, PTTG1IP, PUF60, PUM3, PURB, PUS3, PUS7L, PVT1, PXMP4, PXN-AS1, PXT1, PYCR2, PYGB, PYGM, PYM1, PYROXD1,
QARS1, QKI, QSOX1, QTRT2, R3HCC1, R3HDM1, RAB11FIP1, RAB13, RAB14, RAB18, RAB27A, RAB2A, RAB2B, RAB33B, RAB33B-AS1, RAB34, RAB3D, RAB3IL1, RAB4A, RAB4A-AS1, RAB6A, RAB7A, RAB7B, RAB8B, RAB9A,
RABGAP1, RABGAP1L, RABGEF1P2, RABIF, RAC1, RACGAP1, RACK1, RAD21, RAD21-AS1, RAD23B, RAD51C, RAD52, RAD54B, RAD9A, RAD9B, RAE1, RAF1, RAI14, RALGPS2, RAMAC, RANBP1, RANBP2, RANBP3, RANBP3-DT, RANBP6,
RAP2A, RAP2B, RARA, RARB, RARS1, RASA2-IT1, RASAL2, RASAL2-AS1, RASGEF1B, RASGEF1C, RASL11A, RASSF3-AS1, RASSF4, RASSF5, RASSF8-AS1, RAVER1, RB1, RBAK, RBAK-RBAKDN, RBBP4, RBBP5, RBBP6, RBBP8, RBFOX2, RBIS,
RBL2, RBM12B, RBM12B-DT, RBM14, RBM15, RBM17, RBM18, RBM20, RBM26, RBM26-AS1, RBM28, RBM39, RBM4, RBM43, RBM48, RBM4B, RBM8A, RBMS1, RBMS2, RBMX, RBMXL1, RBPJ, RBPMS, RBSN, RC3H2,
RCBTB2, RCC1, RCC1L, RCN1, RCN2, RDH10-AS1, RDH11, RDH13, RDH5, RECQL, RECQL5, REL, RELA, RELN, RELT, RETREG1, RETREG3, RETSAT, REV3L, REXO2, REXO4, RFC1, RFC2, RFC3, RFPL4AP5,
RFT1, RFX1, RFX5, RFX5-AS1, RGL1, RGMB, RGMB-AS1, RGR, RGS12, RGS20, RGS22, RGS3, RGS5, RHEB, RHOA, RHOBTB1, RHOBTB2-AS1, RHOBTB3, RHOF, RHOJ, RHOT1, RHPN1-AS1, RIBC2, RIC8B, RIDA,
RIMKLB, RIMOC1, RIN1, RING1, RIOK2, RMDN1, RMND1, RMP64, RN7SKP107, RN7SKP114, RN7SKP276, RN7SKP4, RN7SKP54, RN7SL1, RN7SL178P, RN7SL181P, RN7SL201P, RN7SL26P, RN7SL3, RN7SL41P, RN7SL431P, RN7SL473P, RN7SL569P, RN7SL691P, RN7SL76P,
RN7SL774P, RN7SL834P, RN7SL869P, RNA5SP146, RNA5SP158, RNA5SP18, RNA5SP21, RNA5SP22, RNA5SP283, RNA5SP334, RNA5SP44, RNA5SP531, RNA5SP76, RNA5SP77, RNASE11, RNASE4, RNASEH2B, RNASEK, RNASEK-C17orf49, RND3, RNF111, RNF113A, RNF115, RNF123, RNF139,
RNF139-DT, RNF144A, RNF145, RNF150, RNF157, RNF167, RNF185, RNF187, RNF19A, RNF20, RNF213-AS1, RNF214, RNF215, RNF216, RNF216P1, RNF222, RNF4, RNF41, RNF7, RNFT2, RNLS, RNPEP, RNPEPL1, RNU1-74P, RNU11,
RNU12, RNU4-50P, RNU4-71P, RNU4ATAC, RNU4ATAC11P, RNU5A-8P, RNU5B-1, RNU5D-1, RNU6-1093P, RNU6-1161P, RNU6-1197P, RNU6-195P, RNU6-198P, RNU6-295P, RNU6-321P, RNU6-384P, RNU6-414P, RNU6-472P, RNU6-517P, RNU6-560P, RNU6-579P, RNU6-600P, RNU6-619P, RNU6-639P, RNU6-657P,
RNU6-681P, RNU6-7, RNU6-728P, RNU6-869P, RNU6-895P, RNU6-92P, RNU6-951P, RNU6-952P, RNU6ATAC, RNU6ATAC32P, RNU6ATAC38P, RNU7-124P, RNU7-25P, RNU7-27P, RNU7-2P, RNVU1-14, RNVU1-15, RNVU1-2, RNVU1-27, RNY1, RO60, ROBO1, ROCK2, RORA-AS1, RP1,
RPA2, RPA3, RPF1, RPL10, RPL10A, RPL10P15, RPL13, RPL15, RPL17, RPL17-C18orf32, RPL18A, RPL18AP3, RPL19P14, RPL21, RPL21P42, RPL21P90, RPL23, RPL23AP42, RPL23AP5, RPL23AP66, RPL23AP79, RPL23AP85, RPL24, RPL26, RPL26L1,
RPL26L1-AS1, RPL26P11, RPL26P25, RPL26P8, RPL27, RPL27A, RPL3, RPL30, RPL31, RPL36, RPL37, RPL38, RPL4, RPL5, RPL6, RPL7AP14, RPL7AP29, RPL7L1, RPL8, RPL9P2, RPLP0, RPLP1P9, RPP14, RPP40, RPPH1,
RPRD1B, RPS10, RPS10-NUDT3, RPS10P20, RPS11, RPS11P7, RPS12, RPS14, RPS15A, RPS16, RPS17, RPS19, RPS19BP1, RPS23P1, RPS23P3, RPS26P19, RPS27AP4, RPS27P16, RPS27P22, RPS29, RPS3A, RPS4X, RPS4XP12, RPS5P4, RPS6KA1,
RPS6KA4, RPS6KC1, RPS7, RPS9, RPS9P2, RPSA, RRAGA, RRAGB, RRAS, RREB1, RRS1, RRS1-DT, RSL1D1, RSPO2, RSRC1, RSRC2, RSRP1, RTBDN, RTEL1-TNFRSF6B, RTF2, RTKN, RTL8A, RTL9, RTP3, RUFY1,
RUNDC1, RUNX1T1, RUNX2, RUSC1, RUVBL1, RWDD1, RXRB, RXYLT1, RYR2, RYR3, S100A10, S100A11, S100A2, S100A4, S100A6, S100B, S100PBP, SAA1, SALL2, SAMD15, SAMD4A, SAMD4B, SAMHD1, SAMTOR, SAP30BP,
SAPCD1, SAR1A, SARM1, SARS2, SASH1, SASS6, SATB2, SAXO1, SAXO6, SBDSP1, SBNO2, SC5D, SCAF11, SCAF4, SCAI, SCAMP1, SCAMP1-AS1, SCAMP2, SCAMP4, SCAP, SCARB1, SCARB2, SCARNA18B, SCARNA2, SCARNA21,
SCARNA3, SCARNA5, SCFD2, SCHIP1, SCIN, SCIRT, SCLY, SCN2A, SCN3B, SCN4B, SCN8A, SCNN1A, SCRN1, SCRN3, SCYL2, SCYL3, SDAD1, SDCBP, SDCBP2, SDCCAG8, SDHAF3, SDK1, SDK2-AS1, SDR39U1, SEC11C,
SEC13, SEC22B, SEC22C, SEC23A, SEC23B, SEC23IP, SEC24A, SEC24C, SEC31B, SEC61G, SEC61G-DT, SECISBP2, SELENOF, SELENOH, SELENOM, SELENON, SEM1, SEMA3A, SEMA3B, SEMA3C, SEMA4A, SEMA5A, SEMA6A, SENP1, SENP2,
SENP8, SEPTIN10, SEPTIN11, SEPTIN4, SEPTIN7P2, SEPTIN9, SERF2, SERGEF, SERINC5, SERP1, SERPINA3, SERPINB1, SERPINB6, SERPINF1, SERPINH1, SERPINI1, SERTAD4, SESN1, SESN3, SETD2, SETD3, SETDB2, SETMAR, SF3A1, SF3A3,
SF3B1, SF3B2, SF3B6, SFPQ, SFR1, SFRP1, SFRP4, SFTA2, SGK1, SGMS1, SGO2, SGPL1, SGSM1, SGSM3, SH2B1, SH2D3A, SH2D6, SH3BGRL3, SH3BP2, SH3BP5L, SH3GL1, SH3TC1, SH3YL1, SHANK1, SHBG,
SHC1, SHISA4, SHKBP1, SHQ1, SHROOM2, SIAE, SIAH1, SIAH2, SIGMAR1, SIK3, SIL1, SINHCAF, SIPA1L1, SIPA1L2, SKA1, SKA2, SKAP1, SKAP2, SKIC3, SKIDA1, SKP1P5, SLA, SLAMF8, SLC11A2, SLC12A5,
SLC12A9, SLC13A4, SLC16A13, SLC16A3, SLC16A7, SLC17A5, SLC19A2, SLC20A2, SLC22A11, SLC22A23, SLC22A4, SLC23A3, SLC24A1, SLC25A11, SLC25A16, SLC25A17, SLC25A20, SLC25A21, SLC25A32, SLC25A40, SLC25A44, SLC25A45, SLC25A51, SLC26A1, SLC26A6,
SLC27A1, SLC27A5, SLC29A1, SLC2A11, SLC2A8, SLC2A9-AS1, SLC30A1, SLC30A5, SLC30A6, SLC30A6-DT, SLC33A1, SLC33A2, SLC35A4, SLC35B3, SLC35B4, SLC35C1, SLC35D2, SLC35E1, SLC35F2, SLC35F5, SLC35G2, SLC36A1, SLC37A4, SLC38A2, SLC38A4-AS1,
SLC38A6, SLC38A7, SLC39A10, SLC39A13, SLC39A14, SLC39A3, SLC39A4, SLC39A7, SLC3A2, SLC41A2, SLC41A3, SLC44A1, SLC45A3, SLC47A1P1, SLC48A1, SLC49A4, SLC4A2, SLC4A3, SLC4A5, SLC51A, SLC5A2, SLC67A1, SLC6A6, SLC7A11, SLC7A7,
SLC8A1, SLCO4A1, SLCO4A1-AS1, SLCO5A1, SLF2, SLFN12, SLX4IP, SMAD3, SMAGP, SMAP1, SMARCA2, SMARCAD1, SMARCAD1-DT, SMARCAL1, SMARCC1, SMARCC2, SMARCD1, SMARCD2, SMC1B, SMC2, SMC3, SMC4, SMCHD1, SMG1, SMG5,
SMG7, SMG7-AS1, SMIM12, SMIM20, SMIM29-AS1, SMIM30, SMIM5, SMNDC1, SMO, SMPDL3A, SMTN, SMYD1, SMYD2, SNAI2, SNAP23P1, SNAP25, SNAP25-AS1, SNAP29, SNAP47, SND1, SNF8, SNHG11, SNHG12, SNHG17, SNHG19,
SNHG25, SNHG3, SNHG4, SNHG5, SNN, SNORA13, SNORA14B, SNORA16A, SNORA19, SNORA21, SNORA26, SNORA50C, SNORA57, SNORA5B, SNORA63, SNORD101, SNORD104, SNORD118, SNORD12, SNORD125, SNORD12B, SNORD12C, SNORD18C, SNORD1B, SNORD35B,
SNORD37, SNORD58B, SNORD59A, SNORD60, SNORD96A, SNRK, SNRNP200, SNRNP25, SNRNP40, SNRPB, SNRPB2, SNRPC, SNRPE, SNRPF, SNTA1, SNU13, SNX1, SNX13, SNX21, SNX30, SNX30-DT, SNX7, SNX8, SNX9, SOCS2,
SOD1, SORBS3, SORL1, SOST, SOWAHC, SOX10, SOX17, SOX2, SOX6, SOX9-AS1, SP100, SP7, SPA17, SPAG16, SPAG17, SPAG5, SPAG8, SPAG9, SPARCL1, SPAST, SPATA13, SPATA2, SPATA20, SPC24, SPC25,
SPDL1, SPEG, SPESP1, SPG11, SPHK1, SPIN2B, SPMIP3, SPNS1, SPOCK1, SPOP, SPOPL, SPPL3, SPRED1, SPRED3, SPRING1, SPRR2D, SPRR4, SPRY2, SPRY4, SPRYD7, SPTAN1, SPTBN2, SPTY2D1, SPX, SQSTM1,
SRA1, SRCIN1, SREBF1, SREBF2, SREK1, SREK1IP1, SRFBP1, SRGAP3, SRP14-DT, SRP19, SRP54, SRP68, SRP72, SRRM1, SRRT, SRSF2, SRSF5, SRSF9, SRXN1, SSB, SSBP1, SSBP2, SSBP3, SSC5D, SSH1,
SSPOP, SSR1, SSR2, ST18-AS3, ST20, ST3GAL1, ST3GAL4, ST3GAL5, ST8SIA1, ST8SIA3, ST8SIA5, STAG1-DT, STAG3, STAG3L4, STAM2, STAR, STARD10, STARD13, STAT1, STAT2, STAT3, STAT6, STIM1, STIM2, STIM2-AS1,
STIP1, STK10, STK17B, STK3, STK31, STK32B, STK38L, STMP1, STOML1, STRADB, STRAP, STX10, STX16, STX16-NPEPL1, STX6, STXBP1, STXBP2, STXBP3, STXBP4, STXBP6, STYXL1, SUCO, SUDS3, SUGT1P4-STRA6LP, SUGT1P4-STRA6LP-CCDC180,
SULT1C4, SULT6B1, SUMF2, SUMO2P13, SUN1, SUN2, SUOX, SUPT16H, SUPT4H1, SUPT5H, SUPT6H, SUPV3L1, SURF2, SURF6, SUSD2, SUSD4, SUV39H1, SVIP, SYCE3, SYCP2L, SYDE1, SYN2, SYNCRIPP1, SYNGAP1, SYNJ2BP,
SYNJ2BP-COX16, SYTL2, SZT2, TACC1, TACC3, TACO1, TADA2B, TADA3, TAF11, TAF12, TAF1A, TAF1A-AS1, TAF1B, TAF1C, TAF1D, TAF4, TAF4B, TAF7, TAFA2, TAGLN2, TAL1, TANGO6, TANK, TAOK2, TAOK3,
TAP1, TAP2, TAPT1, TARDBP, TARS1, TARS2, TASOR2, TASP1, TAX1BP1, TBC1D10A, TBC1D12, TBC1D15, TBC1D16, TBC1D17, TBC1D20, TBC1D22B, TBC1D23, TBC1D25, TBC1D31, TBC1D5, TBCB, TBCD, TBKBP1, TBL1X, TBL1XR1,
TBL2, TBPL1, TBXAS1, TCEA1, TCEAL8, TCEANC, TCERG1, TCF12, TCF25, TCF3, TCF7, TCF7L1, TCHHL1, TCIM, TCOF1, TCTA, TCTN1, TDP1, TDP2, TDRD3, TEAD2, TECPR2, TECR, TEDC1, TEF,
TEFM, TEKT3, Telomerase-vert, TENM2, TENT5A, TENT5C, TENT5C-DT, TERC, TERF1, TERF2, TEX10, TEX14, TEX2, TEX26-AS2, TEX30, TEX41, TEX9, TFAP2A, TFB1M, TFCP2, TFG, TFIP11, TFIP11-DT, TFPT, TFR2,
TG, TGDS, TGFB1, TGFB2, TGFBI, TGIF1, TGM2, THAP1, THAP11, THAP12, THAP2, THAP5, THBS1, THBS3, THBS3-AS1, THEM4, THOC5, THOC6, THOP1, THRA, THRAP3, THSD4, THSD7A, THUMPD1, THUMPD3,
THYN1, TIGD1, TIMM13, TIMM29, TIMM44, TIMM9, TIMMDC1, TIMP1, TIMP2, TINAGL1, TIPARP, TIPIN, TJAP1, TKT, TLE3, TLN1, TLR1, TLX1, TLX1NB, TM2D2, TM9SF4, TMA7B, TMBIM4, TMBIM6, TMC1,
TMC7, TMCC2, TMCC3, TMCO1, TMED1, TMED2, TMED4, TMEM101, TMEM106A, TMEM106C, TMEM108, TMEM117, TMEM134, TMEM138, TMEM147, TMEM147-AS1, TMEM14A, TMEM14B, TMEM14B-DT, TMEM14C, TMEM164, TMEM167B, TMEM170A, TMEM176A, TMEM176B,
TMEM179B, TMEM183A, TMEM187, TMEM192, TMEM198, TMEM198B, TMEM205, TMEM209, TMEM217, TMEM218, TMEM222, TMEM230, TMEM245, TMEM248, TMEM252, TMEM253, TMEM254, TMEM259, TMEM30A-DT, TMEM33, TMEM35B, TMEM41A, TMEM41B, TMEM54, TMEM63A,
TMEM69, TMEM70, TMEM79, TMEM87A, TMEM91, TMEM97, TMPRSS4, TMPRSS5, TMT1A, TMTC3, TMUB1, TNC, TNFAIP3, TNFAIP6, TNFAIP8, TNFRSF10B-AS1, TNFRSF19, TNFRSF21, TNFSF10, TNIK, TNIP2, TNKS, TNNC2, TNNI3K, TNNT3,
TNPO1, TNPO2, TNRC18, TNS2, TNS3, TNXB, TOM1, TOM1L1, TOMM20, TOMM22, TOMM40, TOMM7, TOMM70, TOP1, TOP1MT, TOP3B, TOR1AIP1, TOX2, TOX4, TP53I13, TP53TG1, TPD52, TPD52L2, TPGS1, TPGS2,
TPM1, TPM3, TPM4, TPP2, TPPP3, TPR, TPRKB, TPRN, TPT1, TPX2, TRA2A, TRA2B, TRAF3IP2-AS1, TRAF3IP3, TRAF7, TRAM2, TRAM2-AS1, TRAPPC6B, TRAPPC9, TRBV13, TRBV4-1, TRBV8-1, TRGV5P, TRGV8, TRHDE,
TRIB3, TRIM2, TRIM24, TRIM27, TRIM31-AS1, TRIM35, TRIM36, TRIM37, TRIM38, TRIM4, TRIM41, TRIM5, TRIM51, TRIM51G, TRIM56, TRIM67-AS1, TRIM7, TRIM9, TRIO, TRIOBP, TRIP10, TRIP4, TRIP6, TRMT13, TRMT1L,
TRMT2A, TRMT5, TRMT6, TROAP, TRPM3, TRPM8, TRPV2, TRUB2, TSACC, TSC1, TSC22D4, TSEN15, TSEN34, TSLIG1, TSLIG3B, TSLIG3C, TSPAN14, TSPAN31, TSPAN9, TSPO, TSR2, TSSC4, TSSK3, TTBK2, TTC19,
TTC23, TTC28-AS1, TTC39A, TTC39B, TTC41P, TTC5, TTC7A, TTC9C, TTF1, TTI1, TTLL1, TTLL4, TTLL9, TUBA1A, TUBA1B, TUBA3FP, TUBG1, TUBGCP3, TUBGCP5, TULP1, TUT1, TUT7, TWF2-DT, TWIST1, TXNDC12,
TXNDC15, TXNDC17, TXNDC9, TXNIP, TXNL1, TXNRD1, TYK2, TYMS, TYSND1, TYW3, U2AF2, U2SURP, U2SURP-AS1, U47924.2, UBA1, UBA52, UBA6, UBA6-DT, UBALD2, UBAP2, UBASH3B, UBB, UBC, UBE2C, UBE2D2,
UBE2D3, UBE2D4, UBE2E1, UBE2F, UBE2N, UBE2Q1, UBE2S, UBE2T, UBE2V1, UBE2V1P4, UBE2W, UBE4A, UBFD1, UBN1, UBQLN2, UBR4, UBR5, UBTF, UBXN4, UBXN7, UCHL1, UCHL3, UCHL5, UCN2, UCP2,
UEVLD, UFC1, UFM1, UGP2, ULBP2, UMAD1, UMLILO, UNC13A, UNC13B, UNC5CL, UNC79, UPF2, UPF3B, UPP1, UQCRB, UQCRC2, UQCRQ, URB2, URGCP, USE1, USF1, USO1, USP15, USP19, USP2,
USP20, USP3-AS1, USP30, USP32, USP34-DT, USP38, USP38-DT, USP39, USP40, USP42, USP48, USP6, UTP11, UTP23, UTP25, UTP3, UTP4, UTP6, UVRAG, UXT-AS1, VAC14, VAMP7, VARS1, VARS2, VASH2,
VCF2, VCP, VDAC2, VGLL4, VIRMA, VIRMA-DT, VKORC1, VMAC, VMP1, VN1R2, VN2R9P, VOPP1, VPS11, VPS16, VPS25, VPS26A, VPS26BP1, VPS29, VPS33A, VPS36, VPS45, VPS53, VPS72, VRK3, VSIG10,
VSIG2, VTA1, VWA3B, VWA5B2, VWC2L, VXN, WASF3, WASHC5, WBP4, WDFY2, WDR1, WDR11, WDR11-DT, WDR19, WDR20, WDR26, WDR31, WDR36, WDR43, WDR44, WDR46, WDR48, WDR49, WDR59, WDR62,
WDR64, WDR77, WDR82, WDR87BP, WDR89, WDR90, WEE1, WEE2-AS1, WFIKKN2, WHR1, WIPF1, WIPI2, WNK1, WNK2, WNT2, WRAP53, WRNIP1, WSB2, WWP2, WWTR1, WWTR1-AS1, XKR4, XKR4-AS1, XKR6, XKR9,
XPC, XPO1, XPO7, XRCC5, XYLT1, XYLT2, YAE1, YAE1-DT, YAP1, YARS1, YBX3, YEATS2, YEATS4, YIPF2, YIPF6, YJU2B, YKT6, YME1L1, YOD1, YTHDC1, YTHDC2, YTHDF3, YWHAZ, Y_RNA, Z82244.2,
Z93241.1, Z93930.2, Z95114.4, Z99774.1, ZAR1, ZBED11, ZBED8L, ZBTB10, ZBTB11, ZBTB16, ZBTB20, ZBTB21, ZBTB38, ZBTB39, ZBTB40, ZBTB41, ZBTB45, ZBTB48, ZBTB5, ZBTB8B, ZBTB9, ZC2HC1A, ZC3H15, ZC3H7A, ZC3HC1,
ZCCHC24, ZCCHC3, ZCCHC4, ZCCHC7, ZCCHC8, ZDHHC5, ZDHHC7, ZEB2, ZEB2-AS1, ZFAND2A, ZFAND2B, ZFAND3, ZFAND5, ZFAS1, ZFC3H1, ZFHX4, ZFP28, ZFP28-DT, ZFP30, ZFP64, ZFP91, ZFPL1, ZFTRAF1, ZFYVE19, ZFYVE26,
ZFYVE27, ZGPAT, ZHX3, ZIK1, ZIM2-AS1, ZKSCAN1, ZKSCAN3, ZKSCAN8, ZMAT1, ZMAT3, ZMYND12, ZMYND8, ZNF10, ZNF107, ZNF132, ZNF133, ZNF134, ZNF136, ZNF14, ZNF140, ZNF155, ZNF165, ZNF169, ZNF180, ZNF184,
ZNF2, ZNF20, ZNF200, ZNF205, ZNF211, ZNF213-AS1, ZNF219, ZNF22-AS1, ZNF221, ZNF223, ZNF224, ZNF225, ZNF225-AS1, ZNF226, ZNF227, ZNF229, ZNF230, ZNF230-DT, ZNF234, ZNF235, ZNF24, ZNF25, ZNF25-DT, ZNF253, ZNF256,
ZNF26, ZNF263, ZNF264, ZNF266, ZNF268, ZNF271P, ZNF273, ZNF274, ZNF276, ZNF277, ZNF280C, ZNF282, ZNF284, ZNF285, ZNF286A, ZNF292, ZNF3, ZNF300P1, ZNF302, ZNF304, ZNF316, ZNF318, ZNF329, ZNF331, ZNF335,
ZNF337-AS1, ZNF34, ZNF341, ZNF343, ZNF345, ZNF350, ZNF354B, ZNF354C, ZNF384, ZNF385A, ZNF391, ZNF394, ZNF395, ZNF398, ZNF414, ZNF416, ZNF418, ZNF420, ZNF426, ZNF43, ZNF433-AS1, ZNF438, ZNF440, ZNF442, ZNF454,
ZNF460, ZNF470, ZNF470-DT, ZNF473, ZNF485, ZNF486, ZNF490, ZNF491, ZNF493, ZNF496, ZNF500, ZNF502, ZNF503-AS1, ZNF506, ZNF510, ZNF512, ZNF514, ZNF518A, ZNF521, ZNF527, ZNF530, ZNF540, ZNF543, ZNF546, ZNF548,
ZNF550, ZNF551, ZNF552, ZNF554, ZNF561, ZNF561-AS1, ZNF569, ZNF570, ZNF571-AS1, ZNF572, ZNF577, ZNF578, ZNF579, ZNF580, ZNF581, ZNF582, ZNF582-DT, ZNF583, ZNF584, ZNF585A, ZNF586, ZNF589, ZNF594, ZNF594-DT, ZNF596,
ZNF597, ZNF598, ZNF599, ZNF606, ZNF607, ZNF613, ZNF614, ZNF616, ZNF623, ZNF627, ZNF628, ZNF629, ZNF644, ZNF646, ZNF649, ZNF649-AS1, ZNF667, ZNF667-AS1, ZNF668, ZNF672, ZNF675, ZNF677, ZNF678, ZNF680, ZNF687,
ZNF689, ZNF691, ZNF691-DT, ZNF695, ZNF699, ZNF7, ZNF700, ZNF702P, ZNF706, ZNF709, ZNF71, ZNF713, ZNF714, ZNF721, ZNF728, ZNF732, ZNF736, ZNF737, ZNF747, ZNF749, ZNF764, ZNF772, ZNF773, ZNF777, ZNF780B,
ZNF781, ZNF783, ZNF789, ZNF790, ZNF790-AS1, ZNF793, ZNF793-AS1, ZNF800, ZNF805, ZNF808, ZNF81, ZNF814, ZNF823, ZNF833P, ZNF836, ZNF84, ZNF84-DT, ZNF845, ZNF850, ZNF850-DT, ZNF862, ZNF865, ZNF875, ZNF879, ZNF880,
ZNFX1, ZNHIT3, ZNHIT6, ZNRF1, ZNRF2, ZP3, ZPR1, ZRANB1, ZRANB2, ZRANB2-DT, ZRANB3, ZRSR2, ZSCAN1, ZSCAN12, ZSCAN16-AS1, ZSCAN2, ZSCAN20, ZSCAN23, ZSCAN25, ZSCAN31, ZSCAN32, ZSCAN5A, ZSCAN9, ZSWIM1, ZSWIM6,
ZYX, ZYXP1, ZZZ3

Factor: ATF7IP (activating transcription factor 7 interacting protein)
